# AFT1 (DNA-binding transcription factor AFT1)

Organism: Saccharomyces cerevisiae
Source: TFLink, small- and large-scale evidence

Targets (1012):
AAC1, AAD14, AAD16, AAD3, ABD1, ABP140, ACF2, ACS1, ADD37, ADE17, ADE2, ADE5, ADH7, ADY2, AFG2, AFI1, AFT1, AFT2, AGP1, AGP2, AGP3, AHA1, AHP1, AIF1, AIM14,
AIM17, AIM18, AIM19, AIM21, AIM32, AIM33, AIM44, AIM7, AKR1, ALA1, ALD2, ALD3, ALD4, ALD5, ALP1, AMS1, APA1, APA2, APC9, APE1, APJ1, APL5, APS1, ARA2, ARF3,
ARG5, ARG7, ARG82, ARL1, ARN1, ARN2, ARO1, ARO10, ARO2, ARO8, ARR2, ARX1, ASC1, ASI3, ASK1, ASP1, ATF1, ATG15, ATG31, ATG34, ATG36, ATG38, ATG41, ATG5, ATG7,
ATG8, ATH1, ATP19, ATP25, ATP3, ATX1, AZR1, BAG7, BAS1, BAT1, BCD1, BDF2, BDH2, BDS1, BET3, BFA1, BLS1, BNA2, BNI4, BPH1, BSC1, BTN2, BUD27, BUD3, BUD8,
BUL1, CAD1, CAF130, CAR2, CAT2, CAT8, CBK1, CCC2, CCL1, CCW14, CCZ1, CDC21, CDC40, CDC5, CDC6, CEM1, CHO1, CIK1, CIS3, CIT2, CIT3, CLB2, CLB3, CMC2, CMK2,
COA6, COF1, COG3, COQ8, COS12, COS2, COS3, COS8, COT1, COX13, COX14, COX16, CPD1, CPR1, CPR6, CRF1, CRG1, CRM1, CRR1, CSM3, CSN9, CSR1, CSR2, CST9, CTA1,
CTF19, CTH1, CTM1, CTP1, CTR1, CTR2, CTR9, CTS1, CUE2, CUL3, CWC2, CYB2, CYB5, CYC1, CYC7, DAL1, DAL4, DAN1, DAN4, DBP2, DBP8, DBP9, DCP2, DCS2, DDR48,
DED81, DIA3, DIC1, DIM1, DIT2, DLD1, DLD3, DNM1, DOM34, DPB2, DPL1, DPM1, DPS1, DSE1, DTR1, DUR3, DYN2, ECL1, ECM1, ECM13, ECM14, ECM27, ECM29, ECM33, ECM4,
EDE1, EDS1, EEB1, EFM1, EGD1, ELO1, ELO3, EMI2, EMP24, ENB1, ENP2, ENV11, ENV7, EPL1, ERG24, ERG26, ERG28, ERG3, ERG5, ERO1, ERR1, ERR3, EXG1, EXO84, FAA2,
FAR3, FAT1, FBA1, FES1, FET3, FET4, FET5, FHN1, FIG1, FIT1, FIT2, FIT3, FKH1, FKS3, FLO1, FLO11, FLO5, FLO9, FMP33, FMP42, FMP45, FMT1, FPR3, FPR4, FRE1,
FRE2, FRE3, FRE4, FRE5, FRE6, FRE7, FRS1, FRT1, FTH1, FTR1, FUI1, FUR1, FUR4, FYV4, FZO1, GAC1, GAD1, GAL2, GAL3, GAP1, GAS2, GAS4, GCN3, GCR1, GCS1,
GCV2, GDB1, GDH3, GEA1, GEP3, GEP7, GEX1, GEX2, GFA1, GGA2, GGC1, GIP2, GIP4, GIR2, GIT1, GLC3, GLG1, GLN3, GLO4, GMC1, GND2, GOS1, GPG1, GPH1, GPI12,
GPI13, GPM2, GPP1, GPX1, GRE1, GRR1, GRX4, GRX8, GSC2, GSP1, GSP2, GSY1, GSY2, GTO3, GTS1, GTT2, GUA1, GUD1, GUP2, GUT1, GYP6, GYP7, HAP2, HAP4, HBT1,
HCR1, HCS1, HDA3, HEM15, HES1, HFM1, HGH1, HIF1, HIT1, HMO1, HMRA2, HMS2, HMX1, HNM1, HNT1, HOF1, HOG1, HOL1, HOM2, HOM6, HOP1, HOS4, HPF1, HRR25, HSC82,
HSH49, HSK3, HSP104, HSP12, HSP26, HSP30, HSP32, HSP33, HSP42, HSP78, HSP82, HST4, HTS1, HUG1, HUL4, HVG1, HXK1, HXK2, HXT1, HXT11, HXT13, HXT14, HXT16, HXT17, HXT2,
HXT3, HXT4, HXT5, HXT7, HXT9, ICT1, IDH1, IDH2, IDP3, IKI1, IMA1, IMA2, IMA3, IMA4, IMD1, IMD2, IMD3, IMD4, IME2, IME4, IMH1, IML1, INO1, IRC22, IRC23,
IRC8, ISA2, ISD11, ISF1, IST3, ISU1, ISU2, IZH4, JEN1, KAR2, KAR5, KDX1, KGD1, KRE33, KRE5, KRI1, KRR1, KRS1, LAM5, LDB18, LDS1, LEU1, LEU9, LHP1, LIN1,
LOA1, LOC1, LSC2, LSG1, LSM5, LSM8, LSO1, LST8, LTV1, LYS12, LYS20, LYS9, MAD3, MAE1, MAK11, MAK21, MAK31, MAL12, MAL31, MAL32, MAL33, MBB1, MCH4, MCH5, MCM10,
MCR1, MDG1, MEI5, MEP2, MEP3, MET1, MET14, MET17, MET28, MET3, MET32, MET5, MET6, MF(ALPHA)2, MFG1, MFM1, MIC26, MIX14, MLP2, MLS1, MMR1, MMS1, MNP1, MOH1, MOT2,
MPC1, MPC3, MPE1, MPH1, MPH2, MPP10, MRK1, MRM2, MRP10, MRPL10, MRPL23, MRPL24, MRPS17, MRS4, MSB2, MSC1, MSH1, MSN4, MTC5, MYO2, NAS6, NAT2, NCA3, NCE102, NCE103,
NCP1, NDC80, NDE1, NDE2, NDI1, NDJ1, NDT80, NEJ1, NEM1, NFT1, NHP2, NHP6A, NIP7, NIS1, NMA2, NMD3, NOC3, NOC4, NOP15, NOP56, NOP6, NOP7, NOT3, NPA3, NQM1,
NRD1, NRG2, NSL1, NSR1, NST1, NTH2, NUG1, NUP116, NUP84, NUS1, NUT1, OKP1, OM14, OM45, OPI10, OPT2, ORC1, ORM2, OST1, OSW2, OTU2, OXP1, OYE3, PAC10, PAI3,
PAR32, PAU1, PAU11, PAU12, PAU13, PAU14, PAU15, PAU16, PAU2, PAU20, PAU21, PAU23, PAU24, PAU3, PAU4, PAU5, PAU6, PAU7, PAU9, PCA1, PCK1, PCL5, PCS60, PDC6, PDE1,
PDH1, PDR10, PDR15, PDR5, PEP4, PEP7, PET111, PET123, PET130, PEX10, PEX32, PEX4, PFY1, PGC1, PGI1, PGM2, PGS1, PHB1, PHB2, PHM7, PHM8, PHO11, PHO12, PHO3, PHO5,
PHO89, PHO91, PIB1, PIC2, PIN3, PIN4, PIR1, PIR3, PIR5, PKH3, PLP1, PMA2, PMC1, PMT4, POL2, POL3, POL5, POP6, POP7, POT1, POX1, PPH22, PPT1, PPT2, PRB1,
PRE3, PRK1, PRM1, PRM9, PRP2, PRP22, PRP3, PRP43, PRP5, PRX1, PRY1, PRY2, PSD1, PSK1, PSY4, PTC2, PTK1, PUF3, PUN1, PUP1, PUS1, PWP1, PYC1, QDR2, RAD28,
RAD52, RAD53, RAP1, RAS2, RAT1, RCN1, RCN2, RCR2, RDS1, REC104, REC114, REC8, RED1, REX3, RGI1, RGI2, RGM1, RHO1, RHO2, RKI1, RKM4, RKM5, RMD5, RMT2, RNH201,
RNQ1, RNR2, RNR3, ROG1, ROM1, RPA135, RPA14, RPA43, RPB11, RPB2, RPB9, RPC19, RPC40, RPF2, RPL11A, RPL12A, RPL12B, RPL15A, RPL15B, RPL18B, RPL19A, RPL1A, RPL20B, RPL22A, RPL27A,
RPL27B, RPL30, RPL32, RPL35A, RPL36B, RPL37A, RPL40A, RPL43A, RPL5, RPL7A, RPL8B, RPL9B, RPN2, RPO21, RPO31, RPP0, RPP1A, RPP1B, RPS11B, RPS12, RPS18B, RPS21A, RPS21B, RPS22A, RPS25A,
RPS25B, RPS26A, RPS26B, RPS3, RPS4A, RPS7B, RPS9A, RPT1, RPT2, RPT5, RRI1, RRN6, RRP1, RRP12, RRP14, RRP9, RRT1, RRT13, RSC6, RSF2, RTA1, RTF1, RTN2, RTS3, RTT107,
RVB1, RVS167, SAM4, SAS10, SAY1, SCJ1, SCS2, SCW10, SDA1, SDH4, SDH5, SDH6, SDS23, SEC10, SEC17, SEC23, SEC24, SEC26, SEC4, SEC53, SEC61, SEC8, SEC9, SED1, SED4,
SET2, SET4, SET5, SFK1, SFM1, SGA1, SGS1, SHE3, SHM1, SHP1, SHR3, SHS1, SIA1, SIF2, SIM1, SIN3, SIP18, SIS1, SIT1, SLA2, SLC1, SLM1, SMF1, SMF3, SML1,
SMP3, SMX3, SNA2, SNC1, SNF1, SNN1, SNO1, SNO2, SNO4, SNT309, SNU13, SNZ1, SNZ3, SOD1, SOF1, SOG2, SOL4, SOR1, SPC1, SPC24, SPE3, SPG4, SPO20, SPO23, SPO24,
SPO75, SPP2, SPR3, SPS1, SPS100, SPS19, SPS22, SPT7, SRL3, SRM1, SRP101, SRP40, SRV2, SRX1, SSA3, SSA4, SSB2, SSE1, SSL2, SSP1, SSZ1, STB1, STB4, STE11, STE18,
STE3, STF1, STF2, STI1, STM1, STN1, STR2, SUB1, SUC2, SUI1, SUL2, SUT2, SVS1, SWI1, SYM1, SYN8, TAF1, TAR1, TAZ1, TCO89, TDA4, TDA6, TDA9, TEC1, TEF4,
TFA1, TFS1, TGL2, THG1, THI11, THI12, THI13, THI20, THI22, THI4, THI5, THI72, THR4, TIF1, TIF3, TIM10, TIM11, TIM12, TIM44, TIM50, TIP41, TIR3, TIS11, TKL1, TKL2,
TMC1, TOA2, TOF2, TOM1, TOM7, TOP1, TOS1, TPO2, TPS1, TRM12, TRM8, TRX1, TRX2, TSA2, TUB1, TUB3, TUF1, TUP1, TVP23, TY1A-DR5, TY4A-J, TY4B-H, UBC5, UBC8, UBP5,
UBR2, UBS1, UBX2, UFE1, UGP1, UGX2, UIP4, UPF3, URA5, URA6, URA7, URK1, USA1, USE1, UTP13, VBA3, VHT1, VID24, VIK1, VMA10, VMA16, VMA3, VMA4, VMR1, VPS13,
VPS30, VPS54, VPS63, VPS73, VPS74, VRG4, VTC3, VTH1, VTH2, WIP1, WSC3, WSS1, WTM1, WWM1, XRN1, XRS2, XYL2, YAE1, YAP1802, YAP5, YAR1, YAT1, YBT1, YCH1, YCK1,
YCK3, YCP4, YCT1, YET2, YET3, YGP1, YHB1, YHK8, YHM2, YIF1, YIP4, YIP5, YKE4, YLF2, YOS1, YPC1, YPK3, YPR1, YPS1, YPS3, YPS6, YPT6, YPT7, YRO2, YSH1,
YSP3, YSR3, YTM1, YTP1, YUH1, ZAP1, ZPR1, ZPS1, ZRG17, ZRT1, ZUO1, ZWF1
